# BPHL

Organism: Homo sapiens
Source: miEAA, NPInter mature

microRNAs (46):
hsa-miR-377-3p, hsa-miR-885-3p, hsa-miR-578, hsa-miR-648, hsa-miR-4273, hsa-miR-409-3p, hsa-miR-518e-3p, hsa-miR-483-3p, hsa-miR-4303, hsa-miR-103a-2-5p, hsa-miR-518f-3p, hsa-miR-3188, hsa-miR-526b-3p, hsa-miR-4257, hsa-miR-452-3p, hsa-miR-187-3p, hsa-miR-1301-3p, hsa-miR-1264, hsa-miR-2117, hsa-miR-518d-3p, hsa-miR-519a-3p, hsa-miR-155-3p, hsa-miR-519c-3p, hsa-miR-3182, hsa-miR-103b,
hsa-miR-520c-3p, hsa-miR-613, hsa-miR-206, hsa-miR-3158-3p, hsa-miR-759, hsa-miR-93-3p, hsa-miR-526a-5p, hsa-miR-3116, hsa-miR-2116-3p, hsa-miR-122-3p, hsa-miR-622, hsa-miR-125a-3p, hsa-miR-711, hsa-miR-574-3p, hsa-miR-653-5p, hsa-miR-135b-3p, hsa-miR-1-3p, hsa-miR-523-3p, hsa-miR-519b-3p, hsa-miR-522-3p, hsa-miR-3160-3p
